RNA 2',3'-cyclic phosphatase activity
Caenorhabditis elegans, Gene Ontology annotations

Catalysis of the reaction: a 3'-end 2',3'-cyclophospho-ribonucleotide-RNA + 2 H2O = a 3'-end ribonucleotide-RNA + phosphate + H+.

Identifier: GO:0160272
Parent terms: is a phosphatase activity; is a catalytic activity, acting on RNA
Aspect: molecular function
Evidence codes: IBA biological aspect of ancestor

Genes annotated directly (1):
- angl-1 (Endonuclease/exonuclease/phosphatase domain-containing protein): enables, IBA
